Organism: Homo sapiens
Source: DSigDB
Evidence: text mining of abstracts

Genes named with it (2):
- INS (insulin): PMID 23630305, 20937139, 24717363, 23989724, 24205231
- SMPD1 (sphingomyelin phosphodiesterase 1): PMID 24144542, 22415822, 22974251, 22879933, 23954553

Compound: Sphingomyelins
